Organism: Mus musculus
Source: miEAA, GO Annotations indirect mature

microRNAs (11):
mmu-miR-1264-3p mmu-miR-546 mmu-miR-3106-5p mmu-miR-466l-3p mmu-miR-24-3p mmu-miR-466c-3p mmu-miR-374b-5p mmu-miR-466b-3p mmu-miR-369-3p mmu-miR-466p-3p mmu-miR-1188-5p

microRNA set: retrograde axonal transport of mitochondrion (GO:0098958)
